# Loiasis

Organism: Homo sapiens
Source: Enrichr library Rare Diseases AutoRIF ARCHS4 Predictions
Set type: genes associated with a disease
Resource: https://amp.pharm.mssm.edu/geneshot/

Genes (200):
A1BG, A1CF, AADAC, ABCB11, ABCB4, ABCC6, ABCG5, ABCG8, ACAA1, ACOT12, ACOX2, ACSM2A, ACSM2B, ACSM5, ADH1A, ADH1C, ADH4, ADH6, AFM, AGT, AGXT, AGXT2, AKR1C4, ALB, ALDH1L1,
ALDH4A1, AMBP, AMDHD1, ANG, ANGPTL3, AOX1, APCS, APOA5, APOC1, APOC2, APOC3, APOC4-APOC2, APOF, APOH, ARG1, ASGR1, ASGR2, ASL, BAAT, BHMT, BHMT2, C1RL, C2, C3, C3P1,
C4A, C4B, C4BPA, C5, C6, C8A, C8B, C9, CES1, CFB, CFH, CFHR1, CFHR2, CFHR3, CFHR4, CFHR5, CFI, CIDEB, CP, CPB2, CYP2A6, CYP2B6, CYP2C18, CYP2C8, CYP2C9,
CYP2D6, CYP2E1, CYP4A11, CYP4A22, CYP4F2, CYP8B1, DMGDH, DPYS, EHHADH, ENTPD5, EPHX1, F11, F12, F13B, F2, F5, F7, F9, FCN2, FGA, FGB, FGG, FGL1, FMO3, FMO5,
FTCD, G6PC1, GBP7, GCKR, GJB1, GLYAT, GLYCTK, GNMT, GSTK1, GYS2, HAO1, HAO2, HGD, HGFAC, HNF4A, HP, HPD, HPN, HPR, HPX, HRG, HSD17B6, HYAL1, IGFALS, INHBC,
ITIH1, ITIH2, ITIH3, ITIH4, KNG1, LPA, LRG1, MASP2, MAT1A, MBL2, MLXIPL, MST1, MST1P2, MTND4P20, NAT2, NR1H4, NR1I2, ORM1, ORM2, OTC, PAH, PCK1, PCK2, PCSK6, PGLYRP2,
PIPOX, PLG, PLGLB2, PON1, PROC, PRODH2, RBP4, RBP5, RGN, RP4-608O15.3, RP5-966M1.6, SAA4, SARDH, SDS, SEC16B, SELENOP, SERPINA1, SERPINA10, SERPINA11, SERPINA4, SERPINA7, SERPINC1, SERPIND1, SERPINF2, SLC22A1,
SLC22A10, SLC22A7, SLC25A47, SLC27A2, SLC28A1, SLC2A2, SLC38A3, SLCO1B1, ST6GAL1, SULT2A1, TAT, TDO2, TF, TFR2, TMPRSS6, TMT1A, UGT1A1, UGT1A3, UGT1A4, UGT2B10, UGT2B4, UGT2B7, UROC1, VNN1, VTN
